Cell type: Ki-67+ epithelial cell, Rectum, Rectal cancer
Species: Homo sapiens
Database: CellMarker 2.0
Papers: Inflammatory fibroblasts mediate resistance to neoadjuvant therapy in rectal cancer. Cancer cell 2022 (PMID 35120600)
Tissue: Rectum
Condition: Rectal cancer

Marker genes (1):
- panCK: experiment (PMID 35120600)
